# NCI-H1975

Organism: Homo sapiens
Source: Harmonizome dataset GDSC Cell Line Gene Expression Profiles
Set type: cell line
Association: gene-cell line associations by differential expression of gene across cell lines
Measurement: gene expression by microarray

High expression (135):
- KIAA0586 (KIAA0586)
- ZNF350 (zinc finger protein 350)
- NUDT13 (nudix hydrolase 13)
- DUS4L (dihydrouridine synthase 4 like)
- STX10 (syntaxin 10)
- BBS1 (Bardet-Biedl syndrome 1)
- ZNF556 (zinc finger protein 556)
- ZNF266 (zinc finger protein 266)
- MRPL11 (mitochondrial ribosomal protein L11)
- IL33R (interleukin 33 receptor)
- ADK (adenosine kinase)
- ZNF20 (zinc finger protein 20)
- SPATA7 (spermatogenesis associated 7)
- EIF2S1 (eukaryotic translation initiation factor 2 subunit alpha)
- ACOX2 (acyl-CoA oxidase 2)
- DPP3 (dipeptidyl peptidase 3)
- PALS2 (protein associated with LIN7 2, MAGUK p55 family member)
- ZNF675 (zinc finger protein 675)
- TIMM9 (translocase of inner mitochondrial membrane 9)
- NUP88 (nucleoporin 88)
- POLD4 (DNA polymerase delta 4, accessory subunit)
- VTI1B (vesicle transport through interaction with t-SNAREs 1B)
- PPP2R5E (protein phosphatase 2 regulatory subunit B'epsilon)
- ZMAT5 (zinc finger matrin-type 5)
- CA7 (carbonic anhydrase 7)
- CSRP3 (cysteine and glycine rich protein 3)
- RPS6KA3 (ribosomal protein S6 kinase A3)
- ATF1 (activating transcription factor 1)
- BLVRA (biliverdin reductase A)
- ABHD5 (abhydrolase domain containing 5, lysophosphatidic acid acyltransferase)
- PALS1 (protein associated with LIN7 1, MAGUK p55 family member)
- CEP70 (centrosomal protein 70)
- RNASEH1 (ribonuclease H1)
- GLRX3 (glutaredoxin 3)
- HTR3A (5-hydroxytryptamine receptor 3A)
- PSMF1 (proteasome inhibitor subunit 1)
- RABEP1 (rabaptin, RAB GTPase binding effector protein 1)
- CDC37 (cell division cycle 37, HSP90 cochaperone)
- MED6 (mediator complex subunit 6)
- EFHC2 (EF-hand domain containing 2)
- DLD (dihydrolipoamide dehydrogenase)
- NUP42 (nucleoporin 42)
- SFTPB (surfactant protein B)
- PPP1CA (protein phosphatase 1 catalytic subunit alpha)
- ZNF155 (zinc finger protein 155)
- ZNF665 (zinc finger protein 665)
- UCK2 (uridine-cytidine kinase 2)
- GADD45GIP1 (GADD45G interacting protein 1)
- SLC39A9 (solute carrier family 39 member 9)
- COG2 (component of oligomeric golgi complex 2)
- TRMT1 (tRNA methyltransferase 1)
- CLCF1 (cardiotrophin like cytokine factor 1)
- EIF4A1 (eukaryotic translation initiation factor 4A1)
- TFB2M (transcription factor B2, mitochondrial)
- YWHAH (tyrosine 3-monooxygenase/tryptophan 5-monooxygenase activation protein eta)
- PSMC1 (proteasome 26S subunit, ATPase 1)
- DAPK3 (death associated protein kinase 3)
- LDHC (lactate dehydrogenase C)
- ZNF43 (zinc finger protein 43)
- STYXL1 (serine/threonine/tyrosine interacting like 1)
- CYP17A1 (cytochrome P450 family 17 subfamily A member 1)
- ACP6 (acid phosphatase 6, lysophosphatidic)
- UPP1 (uridine phosphorylase 1)
- GGPS1 (geranylgeranyl diphosphate synthase 1)
- SLC67A1-AS (SLC67A1 antisense RNA)
- CRHR2 (corticotropin releasing hormone receptor 2)
- ANKEF1 (ankyrin repeat and EF-hand domain containing 1)
- ULBP1 (UL16 binding protein 1)
- ZNF562 (zinc finger protein 562)
- ZNF614 (zinc finger protein 614)
- GET3 (guided entry of tail-anchored proteins factor 3, ATPase)
- MRPL24 (mitochondrial ribosomal protein L24)
- THOC5 (THO complex subunit 5)
- SYTL2 (synaptotagmin like 2)
- AP4S1 (adaptor related protein complex 4 subunit sigma 1)
- LAMTOR2 (late endosomal/lysosomal adaptor, MAPK and MTOR activator 2)
- RAD51B (RAD51 paralog B)
- ZNF426 (zinc finger protein 426)
- CPD (carboxypeptidase D)
- PCDHA10 (protocadherin alpha 10)
- PRKAA1 (protein kinase AMP-activated catalytic subunit alpha 1)
- ACTR10 (actin related protein 10)
- SFMBT1 (Scm like with four mbt domains 1)
- SIX5 (SIX homeobox 5)
- SLC13A3 (solute carrier family 13 member 3)
- NDUFV1 (NADH:ubiquinone oxidoreductase core subunit V1)
- RNF115 (ring finger protein 115)
- UBL5 (ubiquitin like 5)
- ALKBH1 (alkB homolog 1, histone H2A dioxygenase)
- TDP1 (tyrosyl-DNA phosphodiesterase 1)
- ZDHHC24 (zDHHC palmitoyltransferase 24)
- CCNH (cyclin H)
- MLH1 (mutL homolog 1)
- SMPX (small muscle protein X-linked)
- GFAP (glial fibrillary acidic protein)
- GCDH (glutaryl-CoA dehydrogenase)
- TCAP (titin-cap)
- SDHAF3 (succinate dehydrogenase complex assembly factor 3)
- DHRS2 (dehydrogenase/reductase 2)
- AKR1B1 (aldo-keto reductase family 1 member B)
- LEP (leptin)
- GSTT2 (glutathione S-transferase theta 2 (gene/pseudogene))
- CLCNKB (chloride voltage-gated channel Kb)
- GMPR2 (guanosine monophosphate reductase 2)
- PLAC1 (placenta associated 1)
- MNAT1 (MNAT1 component of CDK activating kinase)
- CCS (copper chaperone for superoxide dismutase)
- GUF1 (GTP binding elongation factor GUF1)
- ARF1P1 (ARF GTPase 1 pseudogene 1)
- SLCO2A1 (solute carrier organic anion transporter family member 2A1)
- CAVIN2 (caveolae associated protein 2)
- TSPY1 (testis specific protein Y-linked 1)
- UBA6 (ubiquitin like modifier activating enzyme 6)
- CHI3L1 (chitinase 3 like 1)
- FH (fumarate hydratase)
- EDNRA (endothelin receptor type A)
- SHMT1 (serine hydroxymethyltransferase 1)
- FASTKD2 (FASTK mitochondrial RNA regulator 2)
- ZNF214 (zinc finger protein 214)
- PPAN (peter pan homolog)
- H2BC9 (H2B clustered histone 9)
- KLRC3 (killer cell lectin like receptor C3)
- CDK2AP2 (cyclin dependent kinase 2 associated protein 2)
- CDK7 (cyclin dependent kinase 7)
- UBA5 (ubiquitin like modifier activating enzyme 5)
- ZNF93 (zinc finger protein 93)
- OSMR (oncostatin M receptor)
- COQ2 (coenzyme Q2, polyprenyltransferase)
- ZC3H14 (zinc finger CCCH-type containing 14)
- SSBP1 (single stranded DNA binding protein 1)
- DPY19L1 (dpy-19 like C-mannosyltransferase 1)
- FARS2 (phenylalanyl-tRNA synthetase 2, mitochondrial)
- DHRS7 (dehydrogenase/reductase 7)
- MRPL58 (mitochondrial ribosomal protein L58)
- IARS2 (isoleucyl-tRNA synthetase 2, mitochondrial)

Low expression (173):
STK24, TM7SF3, SUPT5H, TBX19, GIT1, RPS16, ASAP1-IT1, LSM14A, RANBP10, EGLN2, RNASEH2B, FBXO42, LMO2, MARK4, N4BP2L2, IFT81, HOXA9, KLC2, MRPL44, LRCH1, RPS19, ZDHHC18, AGO2, TLE4, SERPINE2,
GCN1, CBX4, RBM10, RAD54L2, COL9A2, SPEN, SIKE1, NID1, TTF1, MAPK8IP3, PDS5B, ANKZF1, COX6B1, F5, FLJ11292, CEP350, PLCB4, ECH1, HNRNPUL1, ADAMTSL3, AGPAT3, PHF1, PATJ, SIPA1L3, PAPOLG,
NOL10, GPR137B, ATXN7L1, PHF20L1, HOXA2, SSX3, KCND3, POMP, LARS1, RFX3, NUP214, NCOR2, UBE4B, HOXB5, ZC3H13, ZNF592, RNF111, CDK5RAP2, CYP2D6, POMT1, WBP2, SLC7A8, SIRT2, SPAG6, MTOR,
ERCC1, HLF, EHMT2, SETD1B, ZNF574, SF3A3, S100PBP, RBM12B, CAPZA1, PRRC2C, GNPTAB, FAABTP, SRSF6, RAB4B, FAM168A, INTS6, TDG, SOCS7, DGCR11, ABHD2, ABO, ARMC7, SCRIB, JAM3, DLX4,
TIPRL, KRAS, CSDE1, CRELD1, CACYBP, CDK5R1, CERK, HAS1, GPM6B, CSNK1D, MED13L, DDX31, DIS3, PCDHA6, MTMR8, SNCA, HBE1, ANKRD46, OSR2, BSDC1, NUDT15, GCH1, CPSF1, PRRC2B, HERC1,
UTP14C, TCF4, FARP1, COLGALT2, OPA3, POLR1D, MTA1, CIT, MFAP5, CNNM3, JMJD6, CANT1, ZFC3H1, SNRNP35, ANK2, NPLOC4, PRDM2, CASC3, STK3, ALK, PDE6B, SCAF8, NCK2, CD1E, ATXN2,
DYRK2, ABCA5, ARL6IP4, UBR4, HAO2, FBL, CEP131, RAD21, RNFT2, HBB, ESD, CIC, CDC42, GPLD1, MORF4L1, FGF23, BMP7, SYMPK, KPNA3, PAF1, PNPLA2, CHD4, MTF1
